Signaling by NTRK2 (TRKB)
Homo sapiens, miEAA, miRPathDB Reactome mature

microRNAs (21):
hsa-miR-376c-3p, hsa-miR-27a-3p, hsa-miR-429, hsa-miR-124-3p, hsa-miR-543, hsa-miR-622, hsa-miR-3143, hsa-miR-139-5p, hsa-miR-548b-3p, hsa-miR-365a-3p, hsa-miR-433-3p, hsa-miR-583, hsa-miR-200c-3p, hsa-miR-483-3p, hsa-miR-200b-3p, hsa-miR-22-3p, hsa-miR-126-3p, hsa-miR-143-3p, hsa-miR-218-1-3p, hsa-miR-4632-3p, hsa-miR-206
